Organism: Xenopus laevis
Source: Gene Ontology annotations
Aspect: molecular function
Evidence codes: IEA electronic annotation

Genes annotated directly (3):
- suox.L (sulfite oxidase L homeolog): enables, IEA
- aox1.S (aldehyde oxidase 1 S homeolog): enables, IEA
- aox3.L (aldehyde oxidase 3 L homeolog): enables, IEA

GO term: molybdopterin cofactor binding
Binding to a molybdopterin cofactor (Moco), essential for the catalytic activity of some enzymes, e.g. sulfite oxidase, xanthine dehydrogenase, and aldehyde oxidase. The cofactor consists of a mononuclear molybdenum (Mo-molybdopterin) or tungsten ion (W-molybdopterin) coordinated by one or two molybdopterin ligands.
Identifier: GO:0043546
Synonyms: Moco binding
Parent terms: is a binding
